ETS2 (ETS proto-oncogene 2, transcription factor)
Homo sapiens, ChEA3 tissue library, all tissues

Content: genes co-expressed with the factor in samples of this tissue

Co-expressed genes (300):
FOSL2, NAPRT, ECEL1P1, BCL3, CSRNP1, GNA15, RILP, ZC3H12A, MAPKAPK2, ACSL5, KHNYN, TMBIM1, PNRC1, PFKFB3, SOCS3, MACROH2A1, SELENOP, NFKBIZ, USP12, SCARF1, MCL1, ELF4, PTGS2, MYO15B, CALHM6,
AHR, KLF5, CHMP4B, ANPEP, PIM3, RP11-432N13.2, MBOAT7, CPT1A, MISP, SBNO2, EPS8L3, CEBPB, TICAM1, IL13RA1, TOM1, UBA7, HPCAL1, SRC, DNM2, CREG1, ACADVL, DMBT1, LGALS9, TNIP1, AMPD3,
TBXAS1, MGAT1, TPSAB1, RUNX1, KLF4, RNF19B, IER3, SLC12A7, CASP5, ICAM1, NFKB1, IRAK3, TNFRSF1A, CD34, CXCL8, TMEM127, FCGRT, KLF13, CEBPD, TSPAN8, SLC40A1, MAFK, SQOR, POF1B, GRAMD4,
MYH14, CDX2, OSM, STAT5A, MEF2D, SPSB1, GMDS, NUCB1, ABCC1, KCNQ1, NLRP3, NBL1, IL1B, SERPINB1, MYO9B, STAT6, TRIB1, ANXA11, CES2, IQGAP2, ESRRA, MINK1, GUCY2C, TNFRSF14, STX11,
PLAUR, CDX1, FTH1, GPA33, ARHGEF2, CEACAM5, PLEK, EHBP1L1, STAT3, LGALS4, MOGAT2, PLCB3, MUC13, CDHR5, INF2, VILL, CCRL2, ADGRE2, FBRS, ATF3, CLCA1, MYO1A, GAK, CDH17, PLEKHM2,
MMP19, OLFM4, KRT20, IFFO2, PLA2G2A, RAVER2, SDCBP2, MAN2B1, CXCL2, KLF9, HCAR2, CLRN3, CXCL3, TGOLN2, ADAMDEC1, NR1I2, EMILIN2, EPAS1, B3GNT3, CCL15-CCL14, SH3GL1P2, ENGASE, TRIM25, RALGDS, ALKBH6,
MYO18A, FUT3, NFE2L2, HLA-DRB1, THBD, LAMP1, MGAT4B, IRAK2, AOC1, ITPKC, TNFAIP2, FURIN, GAB2, PRR15L, RELB, TPP1, FCGBP, KDM6B, SART1, C1QC, P2RX1, SIRPA, ALS2CL, MVP, SERPINB6,
SPNS2, METRNL, TEP1, CTSZ, CDHR2, CXCL16, TREM1, RAB5C, TJP2, MAP2K3, RNF145, CD68, TFEC, MEP1A, IFNGR2, PHGR1, IGHA1, OGFR, BTNL3, SDF4, IGHA2, MPL, LRRFIP1, BHLHE40, TBC1D2B,
GPR84, RELT, RAB20, PPIF, EFHD2, SLC38A10, COPZ2, PER1, IGHV3-74, DGAT1, EPCAM, TLR2, ARHGAP27, PLXND1, EHD1, ST14, CAT, AIF1, ARAP1, ZDHHC5, RIN3, RREB1, PKP3, LAD1, NFKB2,
H2AC19, MYO7B, SLC5A1, LILRB2, MALL, DEFA6, FERMT3, RRBP1, NHERF4, AMN, RAPGEF1, MYO1D, SLC39A5, HSD17B11, IRF1, ERAP1, FLT3, GADD45B, CAPN1, TPT1, ENTPD8, PPTC7, LAPTM5, PIK3R5, CYP4F12,
STOM, MAPK13, RIPK1, VDR, CFB, SPINK4, RPS6KA1, CTDSP1, CH507-42P11.8, ARHGEF11, GK, PIM1, MED13L, NINJ1, CD302, NDRG1, INKA1, ZFP36, ISX, NPR3, FAM3D, FABP1, ARHGEF5, FLII, GRN,
CDC42EP5, MAN2C1, PTPN1, HBEGF, IL22RA1, PRSS8, SYK, NFIL3, LMO2, TRIP10, AP5B1, GRK2, SOD2, JUP, HNF4A, ESYT2, MYD88, TNFRSF1B, SERPINB2, MUC3A, VIL1, LRP10, H2BC3, VASP, TAP1
